microRNA set: peptidyl-proline hydroxylation to 3-hydroxy-L-proline (GO:0018400)
Species: Homo sapiens
Database: miEAA, GO Annotations indirect mature

microRNAs (67):
- hsa-miR-1207-5p
- hsa-miR-1233-5p
- hsa-miR-1273h-5p
- hsa-miR-1296-5p
- hsa-miR-134-3p
- hsa-miR-149-3p
- hsa-miR-1910-3p
- hsa-miR-24-3p
- hsa-miR-296-3p
- hsa-miR-30b-3p
- hsa-miR-3155a
- hsa-miR-3155b
- hsa-miR-3611
- hsa-miR-3622b-5p
- hsa-miR-3665
- hsa-miR-3689a-3p
- hsa-miR-3689b-3p
- hsa-miR-3689c
- hsa-miR-3714
- hsa-miR-383-3p
- hsa-miR-3915
- hsa-miR-3928-3p
- hsa-miR-3934-5p
- hsa-miR-4253
- hsa-miR-4284
- hsa-miR-4318
- hsa-miR-4496
- hsa-miR-4524b-3p
- hsa-miR-4648
- hsa-miR-4654
- hsa-miR-4662a-3p
- hsa-miR-4699-5p
- hsa-miR-4728-5p
- hsa-miR-4736
- hsa-miR-4763-3p
- hsa-miR-4769-5p
- hsa-miR-484
- hsa-miR-493-3p
- hsa-miR-5187-5p
- hsa-miR-539-5p
- hsa-miR-548an
- hsa-miR-548m
- hsa-miR-552-3p
- hsa-miR-5683
- hsa-miR-570-3p
- hsa-miR-6089
- hsa-miR-6134
- hsa-miR-6511a-5p
- hsa-miR-6757-5p
- hsa-miR-6778-5p
- hsa-miR-6779-5p
- hsa-miR-6780a-5p
- hsa-miR-6785-5p
- hsa-miR-6799-5p
- hsa-miR-6808-5p
- hsa-miR-6815-5p
- hsa-miR-6862-5p
- hsa-miR-6865-5p
- hsa-miR-6883-5p
- hsa-miR-6893-5p
- hsa-miR-7-5p
- hsa-miR-7106-5p
- hsa-miR-7150
- hsa-miR-7854-3p
- hsa-miR-7977
- hsa-miR-940
- hsa-miR-98-5p
